# histone-serine phosphorylation

Organism: Homo sapiens
Source: miEAA, miRPathDB GO Biological process mature

microRNAs (13):
- hsa-miR-148a-3p
- hsa-miR-33a-5p
- hsa-let-7b-5p
- hsa-miR-1-5p
- hsa-let-7g-3p
- hsa-miR-29b-3p
- hsa-let-7a-2-3p
- hsa-miR-4804-3p
- hsa-miR-363-3p
- hsa-miR-367-3p
- hsa-miR-4720-3p
- hsa-miR-24-3p
- hsa-miR-154-5p
